# molecular_function

Organism: Schizosaccharomyces pombe
Source: Gene Ontology annotations
Aspect: molecular function
Further genes annotated only to more specific terms: 4036
Evidence codes: ND no data

A molecular process that can be carried out by the action of a single macromolecular machine, usually via direct physical interactions with other molecular entities. Function in this sense denotes an action, or activity, that a gene product (or a complex) performs.

Genes annotated directly: enables, ND (952):
iba57, SPOM_SPBC18H10.05, rrg9, mak16, rcf1, meu25, dni1, fyv7, SPOM_SPAC1782.02C, wtf11, SPOM_SPBPB2B2.08, mde6, mcp3, SPOM_SPBC18E5.09C, rtp1, vps55, SPOM_SPAC22F8.03C, SPOM_SPBC685.08, SPOM_SPAPB2B4.07, ist1, SPOM_SPAC27E2.01, wdr21, did2, cwf12, wtf14,
she9, gpi17, iqw1, utp502, SPOM_SPBC660.17C, SPOM_SPBC428.10, SPOM_SPBC216.03, sqt1, vtc2, fta3, mug112, SPOM_SPBP22H7.04, SPOM_SPCC736.02, enp2, cms1, aim19, wdr44, mrx11, lsd90, SPOM_SPAC13G7.09C, noc201, emc4, nup61, ice2, SPOM_SPBC337.02C,
SPOM_SPAC4F10.17, sap10, mug73, SPOM_SPBC1347.09, SPOM_SPAC23G3.05C, mde5, psf3, SPOM_SPAC607.02C, SPOM_SPCC594.02C, mac1, sym1, ppr8, rrp36, SPOM_SPAC222.17, SPOM_SPCC191.01, SPOM_SPBC14C8.11C, sdh7, SPOM_SPBC21C3.14C, rbm17, snu66, SPOM_SPBC16G5.06, rxt2, lam1, ies6, cph1,
mms19, wtf13, SPOM_SPCC23B6.02C, mib1, yar1, SPOM_SPAC10F6.15, spc3, SPOM_SPAC688.12C, meu31, SPOM_SPCC1393.12, SPOM_SPBP4H10.12, crt10, SPOM_SPCPB16A4.06C, SPOM_SPAC23H3.04, SPOM_SPAC31G5.21, SPOM_SPAC26H5.07C, swd1, SPOM_SPCC61.04C, SPOM_SPBC1105.01, mug126, sap18, rcf2, mug130, vms1, SPOM_SPCC4G3.03,
SPOM_SPBP19A11.02C, mug20, duc2, wtf10, rsa4, dbl7, tam10, knh4, dop1, pxp2, SPOM_SPAC630.07C, ipi1, SPOM_SPBC19G7.04, SPOM_SPCC1884.01, mlo1, ypp1, SPOM_SPBC13E7.07, mix17, noc4, prp18, SPOM_SPCC16A11.15C, pdh1, wdr74, shf1, pof14,
dad4, alb1, swp1, urb1, apc14, tam13, SPOM_SPBC19G7.18C, ost2, SPOM_SPCC191.03C, SPOM_SPAC1071.13, SPOM_SPAC3H8.04, apc13, wtf21, ddb1, SPOM_SPBC3B8.06, nca2, mug37, slt1, ytm1, pvg5, erd101, mug125, SPOM_SPCC569.09, arv1, ubx4,
lto1, SPOM_SPAC23H4.13C, sda1, sec16, lin1, sei1, cup1, ntr2, SPOM_SPBC15D4.08C, mug177, snf59, SPOM_SPAC9G1.07, vps24, SPOM_SPBC27B12.07, coa6, dhm2, mug115, vps45, duo1, rsc58, did4, SPOM_SPAC15A10.07, sac3, SPOM_SPCC622.07, SPOM_SPAC683.03,
SPOM_SPAC3G6.07, trs23, hrf1, ppk3, trs8502, mcp4, mug150, SPOM_SPBCPT2R1.01C, SPOM_SPAC8E11.05C, trs33, SPOM_SPBC800.12C, cfh2, SPOM_SPCC126.12, gab1, tco89, SPOM_SPAC17A5.19, SPOM_SPAC212.12, cum1, sde2, urb2, wat1, SPOM_SPBC651.04, tho1, SPOM_SPAPB24D3.07C, nts1,
rot1, pun1, egd2, lyr3, got1, cgr1, fyv4, SPOM_SPCC70.10, mtl2, tim21, png3, rik1, uri1, mnh1, rtc3, sif2, mtx1, msc1, swc5, gem8, meu18, wwm3, SPOM_SPCC569.02C, cwf21, SPOM_SPAC4H3.04C,
sdh8, SPOM_SPAC2C4.08, rrp15, SPOM_SPAC22E12.18, mug2, ima1, nbl1, crb3, SPOM_SPAC1565.03, SPOM_SPCC1235.01, cay1, SPOM_SPCC622.03C, ost5, wtf23, vma21, vac7, SPOM_SPAC56F8.12, ltv1, SPOM_SPBPB2B2.07C, SPOM_SPBC557.02C, SPOM_SPCC895.08C, SPOM_SPAC1687.07, SPOM_SPAC1952.08C, sim4, pam17,
SPOM_SPAC1B2.06, ftm5, dms1, SPOM_SPBC146.02, clr5, eaf6, ftm4, ftm3, SPOM_SPAC4G9.22, tda3, lmb1, hrd3, wip1, wtf19, SPOM_SPAPB17E12.09, mug103, gid5, lyr2, SPOM_SPBPB2B2.19C, mug108, SPOM_SPBP19A11.07C, coy1, pnn1, ral2, SPOM_SPAC637.03,
mis13, SPOM_SPCC613.08, lam4, ina17, ish1, SPOM_SPAC212.04C, wtf7, SPOM_SPAC23C4.04C, bit2, SPOM_SPAP27G11.12, sle1, tls1, pmp31, SPOM_SPBC16G5.07C, SPOM_SPBC1773.04, SPOM_SPAC7D4.08, tsr402, cyk3, lnp1, tho7, osr2, new20, SPOM_SPCC1919.07, wwm2, SPOM_SPCC794.16,
rmr1, fun14, SPOM_SPBC2A9.14, SPOM_SPCC622.06C, wtf5, asn2, fta4, mrps26, coa2, pex11, cpn1, ski3, rec6, SPOM_SPAC22G7.03, srp40, spc19, bis1, psg1, tom70, SPOM_SPBP23A10.17, SPOM_SPBP35G2.04C, mug74, hit1, adg2, ema19,
apc10, mug147, fhn1, saf1, SPOM_SPAC212.03, SPOM_SPBC21D10.08C, syo2, rsa1, iss1, mug128, trs20, SPOM_SPAC630.06C, chr4, SPOM_SPAC1786.04, tvp23, pwp1, vid27, mtx2, yos1, SPOM_SPCC126.01C, SPOM_SPBC119.16C, SPOM_SPCC794.15, cwf25, SPOM_SPBC21B10.02, SPOM_SPAPB18E9.04C,
SPOM_SPAC56F8.15, SPOM_SPBC15D4.13C, SPOM_SPBC354.04, bsd1, SPOM_SPCC1259.16, ppr2, hrd302, mic26, SPOM_SPBC651.07, orm1, ssr4, SPOM_SPAC15E1.02C, sqs2, SPOM_SPAC29E6.09, SPOM_SPAC1705.02, tim54, SPOM_SPBC887.08, SPOM_SPAPB1A10.13, saf3, SPOM_SPAC23H4.21, shq1, pex16, naa35, yip11, ftm1,
git1, SPOM_SPAC11E3.14, erb1, utp21, tam5, SPOM_SPCC569.01C, SPOM_SPBC30B4.09, SPOM_SPAC1B3.20, SPOM_SPAC2C4.09, but2, mrz1, spc2, SPOM_SPBC83.12, SPOM_SPBC12C2.01C, snd301, clr1, SPOM_SPAC11D3.16C, pfs2, tvp15, SPOM_SPBC1348.15, shy1, btn1, SPOM_SPCC320.06, nxt1, SPOM_SPAC22H10.08,
emi5, sdh6, mpp10, SPOM_SPAC17A2.11, SPOM_SPBP4H10.14C, SPOM_SPAC607.07C, thc1, SPOM_SPBC8D2.11, SPOM_SPAC23C11.07, rec24, mrpl50, SPOM_SPCC24B10.06, mug64, spf31, SPOM_SPCC737.05, ftp105, SPOM_SPAP14E8.05C, meu1, snf30, bfr2, mic60, mug97, mug143, mug174, pet117,
mug100, pdp2, elp6, tht1, SPOM_SPBC23G7.14, tam8, SPOM_SPCC1795.12C, fta1, pex19, coa4, tsr2, SPOM_SPBC32F12.12C, mis14, yos9, gir2, wbp1, SPOM_SPAC22H10.02, sqs1, ask1, SPOM_SPBC1348.06C, SPOM_SPAC227.17C, meu27, SPOM_SPBC713.09, csn3, tam14,
mug132, SPOM_SPBC1348.07, rrp7, SPOM_SPAC23D3.17, shg1, rcd1, wdr7, trs8501, dpc13, mss51, bud22, mug160, mug135, SPOM_SPAC926.02, SPOM_SPBC4B4.12C, sea2, cgi121, SPOM_SPCC306.11, SPOM_SPBC36.11, SPOM_SPAC630.04C, SPOM_SPBP8B7.26, SPOM_SPBC2A9.03, SPOM_SPBC800.14C, psg2, mgr2,
rtf2, cft1, nat2, eis1, pal2, SPOM_SPBC1E8.03C, mug94, mug57, SPOM_SPAP27G11.14C, noc202, SPOM_SPAPJ691.02, cox24, prp38, lam3, SPOM_SPAC32A11.02C, mug162, pcc1, sos7, bcd1, sro1, fta7, plp1, fra3, cut20, SPOM_SPBC405.02C,
tlc4, wtf9, mug45, tca17, mug146, pex14, tfb6, sfk1, wdr83, smn1, mug131, big1, cwf26, erf4, SPOM_SPBCPT2R1.04C, SPOM_SPCC622.01C, rec7, prl65, SPOM_SPAC24B11.07C, wtf25, SPOM_SPAC1F5.03C, SPOM_SPCC132.03, brr6, mug121, rpn3,
cwf20, SPOM_SPAPB1A10.08, pfd4, fsc1, rec25, knh2, btb3, SPOM_SPAC27D7.11C, eti1, rba50, mug95, tam12, dam1, csn1, wdr70, knh1, mug68, SPOM_SPAC1952.10C, meu23, meu43, mat3-Mi, faf1, mug33, coa5, SPOM_SPAC7D4.13C,
uvi31, spo12, mug62, SPOM_SPAC27F1.10, opa3, mug4, ecm33, btf3, SPOM_SPAC16E8.05C, SPOM_SPAC664.13, mug163, prp31, SPOM_SPCC645.12C, SPOM_SPBC20F10.02C, nce101, pfd5, SPOM_SPBC3H7.08C, ost1, SPOM_SPCC61.05, mic19, mor2, cwf19, wtf15, pex32, utp18,
SPOM_SPAPB1E7.01C, apc5, mdm31, eos1, mug123, aar2, SPOM_SPBC13G1.05, mis15, adg1, tho3, mic10, mub1, uds1, asi1, new13, pet127, gid10, ies2, meu15, SPOM_SPBC18A7.02C, meu26, mug51, mug151, rxt3, ppr7,
SPOM_SPAC1805.14, ini1, saf4, wdr55, asa1, cwf14, syf2, mug168, wtf4, gid4, SPOM_SPBC776.06C, SPOM_SPAC24H6.08, rrg8, SPOM_SPAC1F12.04C, sst6, emc5, rec14, sif3, SPOM_SPAC16E8.18, SPOM_SPBC1709.03, vac14, dad2, dot2, qcr9, dsc4,
SPOM_SPAC1782.12C, mug72, kri1, SPOM_SPAC6G10.10C, mug117, yip12, SPOM_SPBC543.02C, SPOM_SPBC1604.12, SPOM_SPAC652.01, SPOM_SPCC569.04, SPOM_SPAC869.09, mrl1, dbl3, pmp3, SPOM_SPAC30C2.03, meu29, SPOM_SPAC23H4.05C, trs65, SPOM_SPCC70.04C, SPOM_SPBC26H8.13C, spp41, cmc4, spf38, SPOM_SPAC922.04, min8,
coa3, rax2, prl46, wtf20, SPOM_SPCC594.03, SPOM_SPCC569.06, SPOM_SPAC17A2.07C, SPOM_SPAPB1A10.05, SPOM_SPCC1322.09, mug166, SPOM_SPAC9E9.04, cbp3, ftm7, mis20, meu7, tam11, ckn1, new25, pta1, spc34, SPOM_SPCC663.18, mug153, nop52, SPOM_SPCC5E4.10C, pkr1,
mug70, hua1, SPOM_SPBC1348.01, lsb1, srr1, nsa2, aim21, pwi1, llp1, rix1, mrt4, mdm35, alx1, csc4, sec66, aim29, SPOM_SPAC6C3.03C, mug93, SPOM_SPCC191.06, SPOM_SPBC13G1.15C, mug65, ret3, sfi1, dca7, elp2,
cti6, avl9, cts2, SPOM_SPBC1604.03C, hap2, csn4, smp2, prm1, mde2, sld5, mis17, ddr48, nrl1, SPOM_SPBC21B10.15, dsc3, pom34, SPOM_SPAC3H1.08C, bdc1, SPOM_SPAC4A8.02C, SPOM_SPCC1259.08, kin17, smp4, atg5, swc3, mug110,
les1, SPOM_SPBP4H10.18C, SPOM_SPBPB2B2.14C, efg1, elp4, pfd3, SPOM_SPAC212.01C, ies4, mtl3, SPOM_SPBC83.16C, trs31, SPOM_SPAC23H3.12C, vph2, cwf16, csn71, SPOM_SPBC21C3.06, SPOM_SPBC25B2.08, fta6, SPOM_SPAC513.04, prp1, clr2, SPOM_SPBC1711.09C, dim1, SPOM_SPAPJ695.01C, nud3,
ftm2, tea5, ina22, cif1, SPOM_SPCP20C8.01C, SPOM_SPAC17H9.06C, SPOM_SPAC1952.04C, apq12, sdc1, cwf18, rds1, mug98, SPOM_SPAC750.07C, SPOM_SPAC22A12.14C, SPOM_SPAC977.05C, SPOM_SPBC1A4.04, SPOM_SPAC8C9.04, ppr3, SPOM_SPAC959.11, snd302, SPOM_SPCC24B10.03, ctr1, SPOM_SPCC417.16, tom7, SPOM_SPCC4F11.03C,
fub2, cox16, rec15, cwf28, SPOM_SPCC191.10, SPOM_SPBC577.11, erd1, ptf2, tom6, rqc1, SPOM_SPCC1682.06, spc1, SPOM_SPBCPT2R1.03, sac32, eaf7, SPOM_SPBC29A3.21, tim50, smp1, cox14, mug8, SPOM_SPCC622.02, psf2, SPOM_SPBC18H10.18C, rav2, ssr3,
knh3, SPOM_SPAC4H3.06, emp70, prp5, nnf1, SPOM_SPBC14F5.01, pac3, SPOM_SPCC1919.04, SPOM_SPBC20F10.03, SPOM_SPAC922.06, txc1, loc1, mks1, SPOM_SPCC11E10.09C, cfh1, mug35, rtc5, sor1, ksh1, SPOM_SPAC688.16, SPOM_SPAC977.18, SPOM_SPAC1952.06C, SPOM_SPAC977.06, tsr401, nst1,
coa1, SPOM_SPBC685.03, ret2, SPOM_SPCC622.15C, SPOM_SPCC24B10.18, fmc1, SPOM_SPCC16A11.03C, SPOM_SPAC144.01, gon7, pxa1, saf2, SPOM_SPBC3E7.09, fcf2, wtf16, SPOM_SPAC27E2.14, inp2, dbl6, SPOM_SPBC21.03C, SPOM_SPAC750.06C, meu10, spf1, pex13, snd2, cfh4, rdl1,
pga2, SPOM_SPAC30C2.08, noc1, mdv1, rer1, tho5, wtf18, SPOM_SPAC19B12.07C, SPOM_SPAC27E2.11C, SPOM_SPAC4H3.16, tht2, SPOM_SPCC737.04, mug16, SPOM_SPCC338.18, SPOM_SPAC688.03C, rsa3, SPOM_SPAC9.11, dbl2, SPOM_SPCC584.16C, drc1, SPOM_SPBC1198.03C, SPOM_SPBC3B8.08, emc6, SPOM_SPBC1539.02, vps68,
noc12, SPOM_SPBPB2B2.15, rhs1, mug114, ftm6, cwf4, mmc1, SPOM_SPAC9E9.15, SPOM_SPAC57A7.05, coq11, SPOM_SPBC1271.08C, SPOM_SPAC6B12.14C, knd1, cwf3, vps26, nop16, mug129, dsh1, SPOM_SPAC11D3.19, mug184, uvi15, SPOM_SPAC26F1.08C, SPOM_SPAC1834.10C, apc15, pac2,
cia2, psf1, new22, wwm1, iec3, SPOM_SPBC1703.09, pop6, SPOM_SPBC1A4.11C, plp2, SPOM_SPAC27D7.09C, sft2, SPOM_SPAC3G6.05, not11, apc2, gid7, cnl2, ost4, iwr1, cwh43, mug133, cwf7, SPOM_SPCP20C8.02C, mug165, SPOM_SPBC1685.04, mix23,
SPOM_SPAC11D3.01C, vps60, dni2, qcr8, emc10, SPOM_SPBPB2B2.18, SPOM_SPBPB7E8.01, trm82, xap5, iec5, SPOM_SPAC18G6.13, SPOM_SPBC31F10.17C, mug176, SPOM_SPAC212.08C, SPOM_SPCC297.06C, grh1, mug15, csi2, fta2, dbl1, SPOM_SPCC569.03, gpi16, ats1, iss9, prp3,
spo3, SPOM_SPAC6G9.01C

Identifier: GO:0003674
Synonyms: molecular function
Child terms with annotated genes: cytoskeletal motor activity (19); catalytic activity (2056); signal sequence receptor activity (9); structural molecule activity (304); transporter activity (344); binding (2449); electron transfer activity (29); antioxidant activity (16); cargo receptor activity (15); protein folding chaperone (46); translation regulator activity (12); molecular transducer activity (8); molecular adaptor activity (379); molecular function regulator activity (335); molecular carrier activity (142); transcription regulator activity (187); general transcription initiation factor activity (55); molecular sequestering activity (13); molecular template activity (7); fusogenic activity (19); ATP-dependent activity (271); RNA folding chaperone (8); protein-containing complex destabilizing activity (7); protein-containing complex stabilizing activity (1); membrane destabilizing activity (1); molecular tag activity (10); membrane bending activity (8); membrane grommet activity (1); translation factor activity (58)
